# Congenital Central Hypoventilation Syndrome 2 and Autonomic Dysfunction

Organism: Rattus norvegicus
Source: Rat Genome Database disease ontology annotations
Evidence codes: ISO sequence orthology

This disease is an autosomal recessive disorder characterized by shallow breathing and apneic spells apparent in the neonatal period. Affected infants require mechanical ventilation due to impaired ventilatory response to hypercapnia, as well as tube feeding due to poor swallowing, aspiration, and gastrointestinal dysmotility.

Genes annotated directly (1):
- Myo1h (myosin IH): ISO from OMIM; ISO from ClinVar PMID:25741868

Identifier: DOID:9001449
Synonyms: CCHS2
Parent terms: is a congenital central hypoventilation syndrome
